Organism: Homo sapiens
Source: miEAA, GO Annotations indirect mature

microRNAs (39):
- hsa-miR-133b
- hsa-miR-491-5p
- hsa-miR-133a-5p
- hsa-miR-27a-5p
- hsa-miR-1-5p
- hsa-miR-574-3p
- hsa-let-7a-5p
- hsa-miR-125b-5p
- hsa-miR-125a-5p
- hsa-miR-133a-3p
- hsa-miR-146b-5p
- hsa-miR-219a-5p
- hsa-miR-520b-3p
- hsa-miR-132-3p
- hsa-miR-7-1-3p
- hsa-miR-3622b-5p
- hsa-miR-2861
- hsa-miR-27b-3p
- hsa-miR-7-5p
- hsa-miR-301b-3p
- hsa-miR-16-5p
- hsa-miR-122-5p
- hsa-miR-135a-5p
- hsa-miR-21-5p
- hsa-miR-335-5p
- hsa-miR-200a-3p
- hsa-miR-1-3p
- hsa-miR-30a-5p
- hsa-miR-520e-3p
- hsa-miR-27a-3p
- hsa-miR-542-5p
- hsa-miR-302b-3p
- hsa-miR-146a-5p
- hsa-miR-155-5p
- hsa-miR-137-3p
- hsa-miR-875-5p
- hsa-miR-218-5p
- hsa-miR-128-3p
- hsa-miR-145-5p

microRNA set: negative regulation of cardiocyte differentiation (GO:1905208)
